microRNA set: CAGUCAU
Species: Gallus gallus
Database: miEAA, miRBase Seed family mature

microRNAs (1):
gga-miR-6562-3p
